Organism: Mus musculus
Source: miEAA, NPInter mature

microRNAs (57):
- mmu-miR-106a-5p
- mmu-miR-10a-5p
- mmu-miR-10b-5p
- mmu-miR-1224-5p
- mmu-miR-139-5p
- mmu-miR-143-3p
- mmu-miR-181a-5p
- mmu-miR-181b-5p
- mmu-miR-181c-5p
- mmu-miR-181d-5p
- mmu-miR-183-5p
- mmu-miR-190a-5p
- mmu-miR-190b-5p
- mmu-miR-1962
- mmu-miR-205-5p
- mmu-miR-218-5p
- mmu-miR-22-3p
- mmu-miR-28a-5p
- mmu-miR-290a-5p
- mmu-miR-291a-3p
- mmu-miR-292a-5p
- mmu-miR-293-5p
- mmu-miR-294-3p
- mmu-miR-295-3p
- mmu-miR-296-5p
- mmu-miR-299a-5p
- mmu-miR-299b-3p
- mmu-miR-29b-3p
- mmu-miR-29c-3p
- mmu-miR-302d-3p
- mmu-miR-3064-5p
- mmu-miR-320-3p
- mmu-miR-33-5p
- mmu-miR-338-3p
- mmu-miR-351-5p
- mmu-miR-367-3p
- mmu-miR-384-3p
- mmu-miR-409-3p
- mmu-miR-423-3p
- mmu-miR-485-5p
- mmu-miR-486a-5p
- mmu-miR-488-3p
- mmu-miR-491-5p
- mmu-miR-497a-5p
- mmu-miR-5129-3p
- mmu-miR-532-5p
- mmu-miR-6339
- mmu-miR-6367
- mmu-miR-6386
- mmu-miR-6394
- mmu-miR-6921-5p
- mmu-miR-7002-3p
- mmu-miR-7003-5p
- mmu-miR-7061-3p
- mmu-miR-7220-3p
- mmu-miR-744-5p
- mmu-miR-877-5p

microRNA set: NONMMUG007494
